phospholipid dephosphorylation
Danio rerio, Gene Ontology annotations

The process of removing one or more phosphate groups from a phosphorylated lipid, any member of a group of substances soluble in lipid solvents but only sparingly soluble in aqueous solvents.

Identifier: GO:0046839
Parent terms: is a dephosphorylation; is a lipid modification
Child terms with annotated genes: phosphatidylinositol dephosphorylation (31)
Aspect: biological process
Evidence codes: IBA biological aspect of ancestor; IEA electronic annotation; ISS sequence or structural similarity

Genes annotated directly (1):
- plpp1a (phospholipid phosphatase 1a): involved in, IEA

Genes annotated directly: involved in, IBA (13):
- plpp1b (phospholipid phosphatase 1b)
- plpp3 (phospholipid phosphatase 3)
- plpp4 (phospholipid phosphatase 4)
- plpp6 (phospholipid phosphatase 6)
- plppr1 (phospholipid phosphatase related 1)
- plppr2b (phospholipid phosphatase related 2b)
- plppr3a (phospholipid phosphatase related 3a)
- plppr3b (phospholipid phosphatase related 3b)
- plppr4a (phospholipid phosphatase related 4a)
- plppr4b (phospholipid phosphatase related 4b)
- plppr5a (phospholipid phosphatase related 5a)
- sgpp1a (sphingosine-1-phosphate phosphatase 1a)
- sgpp1b (sphingosine-1-phosphate phosphatase 1b)

Shown not to apply (1):
- plppr1 : involved in, ISS

Further genes annotated to more specific terms (31):
ptenb, pip4p2, inpp5ka, inpp5b, ocrl, fig4a, sacm1la, ptena, mtmr7b, sacm1lb, synj1, mtmr4, inppl1b, inpp5d, bpnt1, mtmr1a, inpp5f, mtmr8, inpp5l, inpp1, bpnt2, inpp5ja, inppl1a, inpp5kb, inpp5e,
mtmr2, inpp5a, mtmr3, inpp5jb, pip4p1a, pip4p1b
